GO term: cellular_component (part 1 of 2)
Species: Arabidopsis thaliana
Database: Gene Ontology annotations
Description: A location, relative to cellular compartments and structures, occupied by a macromolecular machine. There are three types of cellular components described in the gene ontology: (1) the cellular anatomical entity where a gene product carries out a molecular function (e.g., plasma membrane, cytoskeleton) or membrane-enclosed compartments (e.g., mitochondrion); (2) virion components, where viral proteins act, and (3) the stable macromolecular complexes of which gene product are parts (e.g., the clathrin complex).
Identifier: GO:0005575
Synonyms: cell or subcellular entity; cellular component
Child terms with annotated genes: protein-containing complex (3266); cellular anatomical structure (25322)
Aspect: cellular component
Further genes annotated only to more specific terms: 24689
Evidence codes: ND no data

Genes annotated directly: is active in, ND (2915):
HVA22B, AT3G10630, AT2G28671, AT5G46915, AT5G40460, AT3G14200, AT5G01350, AT2G05294, AT5G38540, AT3G23950, AT3G31550, AT3G50250, AT4G08400, AT5G36661, AT5G15870, IAMT1, AT2G34320, AT5G26146, AT4G11700, AT1G73120, AT1G53887, AT1G20680, AT2G16340, AT1G68945, MEE15,
AT3G47920, CMPG1, AT1G20520, AT1G77138, AT2G20380, AT5G23690, AT3G49440, AT4G34080, AT5G46320, AT2G12462, AT3G62040, AT4G32340, AT3G43870, AT3G13845, AT4G37225, AT5G55507, AT2G02610, AT2G39975, AT1G08270, AT4G19270, AT1G72820, AT4G23740, AT4G09731, AT3G51171, AT5G49645,
AT1G12665, AT3G21405, AT2G03460, AGL43, AT1G78265, AT3G62780, SAC9, AT5G22730, AT3G24332, AT3G62615, ADR1-L2, AT2G34985, AT5G36190, AT1G80520, AT3G25011, AT3G44180, AT2G40710, AT3G19035, AT4G23390, AT1G62610, AT4G28340, AT1G26240, AT1G26235, AT1G73160, AT4G31960,
AT3G24514, AT1G03990, AT4G04990, AT3G29080, AT1G64590, AT2G27310, AT2G07505, AT3G17250, AT3G17540, AT5G14602, AT4G27380, AT1G71865, AT3G28223, AT2G41250, AT5G36380, AT3G62528, AT5G53110, AT5G37460, AT3G62640, FRL2, STP6, AT2G28990, AT2G37805, AT5G36340, AT4G35720,
AT2G03350, AT1G47300, AT4G16980, AT1G36030, AT2G35343, AT3G01720, AT3G21300, NFD6, AT5G61660, AT3G15430, AT2G25055, AT2G42720, AT3G55470, AT1G02952, AT3G22057, AT3G58585, AT4G38260, AT4G08380, AT1G52140, AT1G52191, AT2G32880, AT4G08730, AT3G43940, AT2G16030, AT5G44150,
AT2G42365, AT3G27884, AT3G14380, AT1G50780, AT1G70420, ABCE1, AT2G11620, AT1G56165, AT3G28674, AT5G27790, AT4G22290, AT3G19780, AT3G32260, AT5G23600, AT1G32415, AT5G10435, AT5G53100, AT3G10320, UGT72E2, AT3G12833, XBAT32, AT5G05640, AT5G25750, AT2G16870, AT5G34581,
AT5G17110, AT1G53635, AT2G24683, AT1G44191, AT1G49390, AT5G33439, AT2G27505, AT3G05570, AT3G04855, 4CL2, AT3G44380, AT1G53233, AT1G07795, AT3G13175, AT3G44630, AT3G22723, AT5G48040, AT2G21190, AT5G01150, AT1G24660, AT4G12010, AT3G44780, AT3G22940, AT3G24450, AT5G50650,
AT1G60095, AT2G42360, AT4G10420, AT5G20460, AT2G04830, NTMC2T5.2, AT2G35555, AT5G14700, AT2G14000, AT4G20362, AT4G11000, AT3G10250, AT2G13900, AT3G48400, AT2G11045, AT5G37920, AT5G37470, AT1G77885, AT3G18840, AT5G15780, AT2G27402, AT4G21930, AT2G38255, AT4G16550, AT3G25930,
AT3G57062, AT4G39020, AT3G61198, AT3G27030, AT1G35181, AT5G48800, AT3G19970, AT1G53633, AT4G00342, AT3G32380, AT4G12940, AT3G63093, AT2G46190, AT4G30650, CYP78A9, AT5G37650, CYP82C3, AT1G58390, AT3G44235, AT5G44970, AGL81, AT5G39365, AT3G14595, AT1G07190, AT2G37750,
MES8, ATA1, AT3G21120, AT2G29679, AT1G78840, AT1G72950, AT2G29850, AT3G60520, AT1G07485, AT2G48075, AT4G08260, AT5G03550, AT2G17650, CYP721A1, AT3G57310, AT5G11830, AT2G13965, AT1G72720, Cand1, AT2G11462, AT2G07623, AT4G38401, CPUORF47, AT4G03600, AT3G07400,
AT5G62650, AT4G11870, AT5G37070, AT5G15533, AT1G06265, AT4G05030, AT2G17830, AT1G29480, AT2G20625, CYP78A7, AT3G29644, CYP76C2, AT1G02710, AT5G65609, AT5G42370, AT4G15740, AT1G15015, AT2G01780, AT5G03580, CHAT, AT4G11770, AT1G53610, AT4G03728, AT5G43490, AT3G47836,
AT2G05370, AT5G22520, AT1G53370, AT4G10330, AT1G61300, ELP, AT2G41440, AT5G12450, AT1G48730, AT5G35660, AT4G22467, AT2G34315, AT5G26717, AT5G56990, AT5G47229, AT4G20645, AT1G62530, AT4G17790, AT4G00320, AT1G57980, AT5G19633, AT5G49320, AT5G59662, AT2G05510, AT4G16095,
AT5G51580, AT3G46890, AT1G66245, AT1G18290, UGT71C3, AT4G32950, TRFL2, AT2G05360, AT2G38905, AT1G51290, AT1G10770, AT5G22530, AT4G38790, AT1G67420, AT2G07825, AT5G37400, AT5G20885, RCI2A, AT2G07240, AT1G57550, AT4G34550, AT1G55546, AT4G00560, AT5G41490, AT1G26100,
AT1G11175, AT1G49470, AT3G22421, AT2G04795, AT3G03341, AT1G49920, AT2G03930, AT1G62333, AT4G29654, AT4G21950, AT5G30520, AT5G06755, AT1G34500, AT5G40050, AT3G30430, AT3G05035, AT5G18970, AT4G08878, AT1G70470, AT1G16022, AT3G29750, AT3G24516, PP2-A11, AT2G13350, AT2G25964,
AT2G33320, AT5G19221, AT3G15410, AT2G27180, AT5G54450, TAS1C, AT5G41720, AT1G23150, GDPD6, AT4G06526, AT1G61097, FUT7, AT1G49200, AT1G67450, AT5G55320, AT5G46825, AT3G19890, AT3G49668, MES18, AT4G01340, AT1G51820, AT5G40348, AT4G27570, AT5G36460, AT1G69587,
AT1G48960, CYP714A2, AT2G23090, AT1G36960, RBL13, ND1, AT4G10170, EDA1, CYP71A14, AT1G26250, AT2G24290, AT1G67328, AT4G04985, AT2G41990, AT3G44140, AT2G37030, AT4G27652, AT5G55620, AT4G12680, AT3G24700, AT4G02489, AT3G25719, AT3G18957, AT1G36085, AT5G05653,
AT1G64185, AT5G25550, GRP23, RUS3, AT1G31960, AT5G28610, AT4G15990, AT3G04270, AT5G16110, AT4G20545, AT3G62350, AT2G42950, UGT71B1, SAUR9, AT4G07390, AT3G23680, IQD10, AT1G67855, AT3G17640, AT2G39560, AT2G03550, AT1G11145, ASG1, AT4G02482, AT2G13895,
AT1G71528, AT1G48170, AT5G56480, AT4G01140, AT4G28380, SFC, AT2G18010, CYP708A1, AT1G30757, AT1G35040, AT3G04480, AT3G07215, EOL2, AT1G50880, AT3G16820, AT3G48180, AT4G29905, AT1G33415, AT5G55460, AT2G29320, AT5G07330, AT1G04770, AT3G28630, AT2G18025, AT5G52740,
AT5G40910, AT5G25820, AT1G55917, HVA22F, AT1G32020, AT4G36440, AT4G16857, GAMT1, AT1G04425, AT5G11140, AT3G42130, AT1G58120, AT3G49300, AT1G15175, AT3G03405, AT2G10556, AT1G19830, AT3G50800, AT1G32928, AT5G55508, AT5G55360, AT5G56452, AT5G25240, AT4G08450, AT3G43503,
ASHR2, AT1G63350, BAP2, AT3G43170, AT1G31750, AT3G53550, AT2G42700, AT2G23142, AT1G46554, AT3G25080, AT5G04238, AT3G20710, AT2G43745, EMB2743, AT5G39024, AT5G32460, AT3G31430, AT3G61770, AT2G25260, AT1G18382, AT5G01760, AT2G17845, AT3G26250, AT1G62240, AT1G53010,
AT1G64455, AT5G63195, AT3G13276, AT1G25175, AT5G43695, AT5G54170, AT5G26805, AT5G28090, AT1G28685, AT5G17390, AT1G06980, MEE60, AT2G35733, AT3G06890, AT1G34403, AT1G31935, NAS1, AT5G50170, AT3G12835, AT3G13820, AT1G11490, AT1G11684, AT5G57480, AT2G16300, AT3G54580,
AT4G13600, AT2G10921, AT1G67635, AT5G57535, AT5G24570, AT5G43730, AT2G02630, AT2G07683, NET2C, AT1G76470, AT5G53895, AT4G34071, AT1G01453, AT3G17717, AT2G41312, CYP71B8, CW9, SMAP1, AT3G60415, LCV3, AT1G31835, BAS1, AT3G50020, AT3G20980, AT1G10000,
IQD25, AT2G31460, AT5G44770, AT4G04690, AT3G61117, AT1G25460, AT1G09480, AT3G15280, AT5G35067, AT5G16950, AT1G47810, AT5G18065, AT5G64230, AT5G44562, AT3G43240, AT3G20690, CYP702A8, AT3G28590, REM22, AT1G23995, AT5G36390, AT2G17043, CYP71B17, AT2G16594, CCR1,
AT3G06070, AT4G22666, AT2G35850, AT5G19800, AT1G34807, AT3G13800, AT5G18980, AT5G65650, AT1G55205, AT5G18937, AT3G52700, AT1G36922, AT5G15853, AT3G02645, AT1G65210, AT1G49960, AT3G43833, AT1G43171, AT4G18205, AT1G57410, AT1G25277, AT5G41550, AT5G38300, SPH8, AT5G47300,
AT4G28160, AT4G18250, CIPK16, scpl41, SDC, AT2G27800, PP2-A14, AT1G67235, AT5G37960, AT5G42110, AT3G13660, AT1G30515, AT5G02210, AT1G09421, AT2G39790, AT2G32179, AT4G30660, AT3G01331, AT4G25225, AT4G12545, AT5G52610, AT5G36400, AT1G47680, AT5G50560, AT3G28950,
AT1G74280, CYP72A13, AT5G51310, AT2G05580, AT3G28190, AT4G36460, AT4G29690, AT1G72141, AT5G37420, AT1G29005, AT3G61118, AT3G57120, AT1G05136, AT2G35155, AT4G27560, AT5G63490, AT3G01360, AT5G38490, AT5G48420, AT5G48020, AT5G11660, CYP706A7, AT1G42190, AT2G36792, TPR10,
AT3G18470, AT1G73810, miPEP319a, AT1G60720, AT3G19030, AT1G33010, AT1G59724, AT4G22390, AT5G65207, AT5G38920, AT1G08940, AT4G22400, AT1G26300, AT3G50010, AT1G61710, AT2G38790, AT5G27493, AT3G13674, AT3G48298, AT4G33140, AT4G09190, AT5G13181, AT1G51970, PI4K GAMMA 7, AT5G36225,
NYE1, AT2G30810, AT1G05430, AT3G19370, AT3G28770, AtMg00010, AT4G37095, AT5G15940, AT4G13505, RPP13, AT5G19810, AT1G24270, AT5G23200, AT5G66980, AT4G01595, AT1G10400, AT3G22720, AT2G02498, AT5G28420, AT4G08876, AT3G24535, AT5G04347, AT3G25505, AT5G25475, AT1G57580,
AT1G51410, AT5G39775, AT3G45160, AT4G23610, AT1G01180, AT3G43260, PP2-A4, AT3G01323, AT2G28960, AT4G39240, AT5G54420, CAN, AT4G24410, AT2G04675, AT5G05085, AT3G26855, AT3G02255, AT1G09625, AT4G28170, AT1G22960, AT3G29000, AT1G56620, AT1G69080, AT1G19086, AT3G27331,
AT5G01175, AT5G18430, AT3G44080, AT2G14095, AT5G48775, AT4G33900, AT3G29570, AT3G51410, AT5G46620, AT1G13570, AT5G50190, AT3G45645, AT2G29910, AT1G76620, AT3G30840, AT5G51980, AT4G24070, AT5G37430, AT5G10700, AT5G18661, AT5G39490, AT1G02180, AT1G15600, AT1G19020, AT5G56410,
AT2G36430, AT1G65165, AT3G05620, AT2G08986, AT5G46200, AT4G29103, AT3G56408, AT5G38700, AT3G20978, AT1G16220, AT1G26650, AT2G04440, AT1G11572, AT2G07627, AT4G22280, RPS6, AT5G06790, AT2G37780, AT4G40070, AT5G28960, AT5G67390, AT3G19085, ABCF2, AT2G35637, AT3G09870,
AT1G80130, AT1G49990, AT3G04330, P1R3, AT3G14452, AT3G16880, CYP76C5, MT2A, AT3G29180, AT3G22870, AT3G18215, UGT71D1, AT1G13448, OFP17, AT3G06778, AT1G69030, AT4G15150, AT3G18720, AT1G53400, AT4G35840, AT3G49550, AT5G03930, AT2G35760, AT1G75717, AT5G14330,
AT1G67148, AT2G15292, AT4G36960, AT4G08370, AT3G01328, AT3G22070, AT3G45200, AT3G08520, AT4G31248, AT1G21930, RRA2, AT1G14642, RCI2B, AT1G67060, AT3G17480, AT3G56600, AT2G42180, AT2G04420, CRRSP8, AT2G03570, AT1G44085, CYP86A7, AT5G55650, AT4G05553, AT5G27889,
AT4G28775, AT4G39190, AT5G06645, AT2G15710, AT1G05835, AT5G60265, AT1G05770, AT1G42710, AT4G07455, AT1G61350, AT5G22765, scpl37, AT5G56800, AT5G09443, UGT72E3, AT4G12450, AT5G54585, AT3G50580, AT3G26512, AT1G53265, AT1G08160, AT5G22600, TRM27, AT3G24600, AT1G12030,
AT5G48620, AT5G39140, AT1G32172, AT3G46668, AT5G53048, AT2G14710, CCR2, AT5G54880, CYP72C1, AT3G22020, AT1G71828, AT2G43280, AT3G29690, YUC6, AT4G33560, AT4G11300, AT3G01230, AT4G14120, AT2G33685, AT4G39675, AT2G29925, AT5G36430, AT2G19300, AT3G31925, AT1G48190,
AT3G41761, AT1G58223, AT2G25605, AT5G08400, AT4G24700, AT5G18490, AT3G44130, AT1G34812, AT5G49210, AT1G26761, AT3G01326, AT5G56890, AT5G56390, AT2G33280, AT3G43572, AT2G33815, AT5G67550, AT4G37445, AT3G22121, AT1G62680, AT1G26270, AT5G66890, AT2G25565, AT1G34340, AT1G21380,
AT1G37010, AT3G17060, AT3G06780, AT4G01200, AGL76, AT4G33666, AT2G36730, AT3G50560, AT5G19025, YUC9, AT3G60420, AT5G53590, AT3G52330, AT1G75760, AT3G43415, AT2G01800, AT3G46617, AT1G55380, AT4G26820, AT4G03165, AT4G14980, AT4G20575, AT1G57613, AT3G54625, ACS10,
AT2G18530, AT2G31945, AT5G52390, AT5G25360, AT3G23420, AT2G04063, AT2G36090, CRK24, AT5G24879, AAPT2, AT5G20050, AT1G68380, HR3, AT1G22630, AT4G13960, AT4G26095, AT2G10020, ML4, AT2G18920, AT3G44006, AT3G22470, AT5G53635, AT1G58808, AT4G03630, AT3G59070,
AT1G15260, AT5G28410, AT5G25950, AT5G57887, AT1G56045, AT3G26922, AT2G14289, AT1G31400, SAG20, AT3G18362, AT1G04540, AT2G04680, AT1G58848, AT5G44980, AT3G48880, AT2G44390, AT2G30560, CYP86C4, AT3G15548, AT3G59765, AT1G71350, DAF1, Phox1, AT4G32790, AT4G31830,
AT3G44665, AT3G09140, AT5G02580, ASY2, AT1G70960, AT1G26208, AT5G02910, AT2G37555, AT3G21380, RHA2A, AT4G18590, AT3G46710, AT4G25170, AT5G02502, AT1G29520, AT3G28560, CWLP, MES17, AT4G12700, AT4G08555, AT4G00920, UCL1, AT3G51710, AT2G36560, AT2G15020,
AT3G44120, AT3G06895, AT5G41590, SAF1, AT3G26920, AT1G80120, AT1G60525, emb2735, PAP29, AT2G02493, AT3G09750, AT5G37210, AT3G32150, AT4G16840, EXT10, AT5G24190, AT3G18905, AT1G04650, AT5G60060, AT3G27809, AT1G20730, AT1G80325, AT4G09880, AT5G29054, AT1G49260,
AT5G54350, AT5G22545, AT1G48530, AT3G59510, AT1G69430, AT2G21185, AT5G16330, AT2G14110, SAUR23, NAS3, AT3G20850, TRM10, AT5G61720, AT4G00160, AT5G42460, AT5G37520, AT4G11930, AT4G17240, AT2G42247, AT3G27329, AT1G43145, At2g07683, EMB3111, AT1G47813, AT2G38025,
AT1G56720, AT4G39290, AT5G48770, AT5G53090, AT3G58950, AT2G33655, AT3G59210, AT1G56612, AT5G28630, AT4G01735, AT4G31310, AT2G22241, AT3G58860, AT4G01920, AT2G05105, AT1G58400, CYP715A1, AT1G24405, AT5G05435, AT4G08410, AT3G17560, AT2G35250, AT4G16530, AT3G08890, AT3G05905,
AT1G53350, AT4G10740, AT2G22030, AT1G14480, AT5G65880, AT2G28725, AT3G05932, AT5G25756, AT5G59470, AT5G24155, AT4G23530, AT1G20990, AT3G04310, AT3G59230, AT2G21187, AT3G24640, AT5G38743, AT4G19485, AT5G56555, AT3G23633, AT2G12205, AT2G24870, AT2G42930, AT5G59760, KING1,
AT2G22320, AT1G33370, AT5G51650, AT3G18880, AT2G18245, AT1G51480, AT4G11590, AT1G01150, AT1G29100, AT3G07570, POK1, AT5G37320, AT2G31265, CYCP3;2, AT2G43220, AT1G60400, AT4G13992, AT2G07190, AT3G05390, AT1G20795, AT3G24250, AT5G53670, AT5G43211, AT5G08305, AT4G11547,
RIE1, AT1G67860, AT1G60380, AT1G56660, AT1G61330, AT4G02630, AT5G65520, ARG1, AT1G35180, AT2G34400, AT2G27940, AT4G28005, AT2G17540, AT1G51870, PME38, AT1G15825, AT1G59780, FDM4, AT1G67238, AT2G21090, AT1G59630, AT5G33390, AT4G34630, MPS1, CNGC17,
AT4G25920, AT1G13480, CAD1, AT1G23450, AT5G03710, AT5G55340, AT1G70970, AT1G30845, AT4G03566, AT2G29170, AT1G18265, AT2G02515, AT3G32090, UGT71C4, AT3G52070, AT1G58037, AT2G15500, AT5G52730, AT4G10890, AT1G30930, AT2G16016, AT1G22030, AT1G11785, AT3G48640, AT5G08350,
AT2G15900, AT3G46565, AT3G12950, AT3G59695, AT1G73090, AT1G01830, AT3G26742, AT5G40153, AT5G25300, AT5G16486, AT2G07820, AT5G22788, PIRL3, AT5G58750, AT1G80525, AT3G20620, AT3G60972, AT3G14030, AtCaN2, AT3G01142, AT3G58420, AT5G54320, SPIK, AT5G29613, CYP96A12,
GAMT2, PP2-A12, AT3G57450, AT3G52360, scpl44, AT4G19090, AT3G58540, AT2G23321, AT2G20784, AT3G15395, AT1G20803, AT4G18580, AT1G58643, AT5G60290, AT5G64820, AT3G09280, AT5G20640, AT4G30770, AT5G58120, AT1G03590, AT5G53790, AT1G04625, AT3G01572, AT5G52700, HRGP1,
AT4G12580, AT1G62422, AT5G43180, AT2G04850, miPEP164a, AT4G20560, miPEP165a, AT4G04601, AT3G21170, AT3G46240, AT1G16940, AT3G10990, AT3G22350, AT3G04390, AT5G48050, AT3G23685, AT5G62970, AT4G08570, AT3G12685, AT2G24250, AT2G22160, AT1G76830, AT3G59000, AT1G13485, AT4G05080,
AT1G15830, AT2G05910, AT1G64290, AT3G54240, AT1G17200, AT3G02700, AT2G38600, AT2G30960, AT1G20940, NET2B, AT2G43730, AT2G05050, AT1G08005, AT1G66800, AT1G64260, AT1G13780, AT5G39670, AT1G72855, AT4G33145, AT2G43250, AT4G22580, AT5G67040, AT5G28615, AT4G26490, AT1G21738,
AT1G34570, AT2G25150, AT4G30662, AT3G01250, AT2G40815, AT4G35485, AT1G73940, AT1G70450, AT1G79100, AT5G03668, AT5G08250, AT5G56430, AT4G09130, AT1G26976, AT1G53541, AT4G21366, AT1G12190, AT3G16590, AT5G55750, AT1G54640, AT5G27530, AT4G01030, AT3G03930, AT5G19270, AT3G16330,
AT1G04445, AT2G28920, AT1G48330, AT1G60787, AT3G58520, AT1G50732, AT4G16835, AT1G64572, AT1G14800, AT2G24395, AT4G27610, AT3G25493, AT2G23520, AT1G13500, AT3G17530, AT5G24480, AT5G54720, AT1G68390, AT5G01880, AT5G49950, AT4G01593, AT4G09585, AT2G32970, AT3G26616, AT1G01725,
AT5G38392, AT2G36500, AT5G25195, AT3G44763, CYP81D5, ATGA2OX1, AT3G06150, AT3G10527, AT3G29140, AT2G05600, AT3G17090, AT5G16920, AT3G11591, AT2G21180, AT2G30230, AT2G40250, AT4G21063, AT1G34015, AT5G42430, AT3G15359, AT5G01020, AT1G27385, AT5G47920, AT1G24010, AT5G57370,
AT2G35280, AT1G24851, AT5G59460, AT2G38465, AT3G27140, AT5G54850, AT2G04495, CLL2, AT3G01322, AT2G02890, AT1G13520, AT1G64561, AT5G52620, AT2G13630, AT3G06210, AT5G38510, AT2G07738, AT3G21410, ROD1, AT1G69470, AT3G44060, AT1G12320, AT1G30282, AT2G22955, AT1G62250,
AT5G66670, AT2G39920, MT1B, AT3G57157, AT5G53592, AT2G45720, AT1G49220, AT1G73850, AT4G02310, CYCP4;1, AT3G13433, AT5G47400, AT5G51000, AT2G38570, AT1G64020, AT4G13180, AT1G26558, AT2G28080, AT4G17010, AT5G23350, AT1G62420, AT5G42635, AT5G59680, AT5G23410, AT2G25590,
LOJ, AT5G11810, AT5G07380, AT3G52040, AT3G47965, AT5G24980, AT1G24159, AT5G63150, AT5G35540, AT4G20550, AT3G17620, AT4G05091, AT4G28088, AT2G22122, AT5G42905, AT1G34580, AT1G21940, AT1G36325, DET2, AT2G25312, AT1G55990, AT3G62695, AT1G58590, AT1G07128, AT5G06570,
AT2G30670, AT3G58920, FRS10, AT3G19120, AT3G18773, AT3G15111, AT2G09795, AT4G15975, AT1G65170, AT4G26790, AT2G03667, AT2G46567, AT3G28550, AT1G26750, AT4G04221, AT4G17243, AT4G08690, AT3G47140, AT1G15885, AT3G27027, AT4G17780, AT3G09800, AT1G09460, AT1G31250, AT3G58930,
AT5G45580, TOM2B, AT2G02148, AT3G25573, AT2G07729, AT1G73560, AT4G26060, AT4G39955, AT1G76360, AT5G24205, AT4G37682, AT3G46170, AT4G22495, AT3G28291, AT1G06420, AT3G18510, AT4G20530, AT1G47915, AT3G59240, AT1G11592, AT1G35330, AT3G49510, AT3G03776, AT5G27170, AT5G22610
